GO term: mitotic spindle astral microtubule
Species: Nakaseomyces glabratus CBS 138
Database: Gene Ontology annotations
Description: Any of the mitotic spindle microtubules that radiate in all directions from the spindle poles and are thought to contribute to the forces that separate the poles and position them in relation to the rest of the cell.
Identifier: GO:0061673
Parent terms: is a astral microtubule; part of mitotic spindle
Aspect: cellular component
Evidence codes: IEA electronic annotation

Genes annotated directly (2):
- CAGL0H09438g: located in, IEA
- CAGL0I07029g: located in, IEA
